Organism: Homo sapiens
Source: Harmonizome dataset GO Cellular Component Annotations 2025
Set type: cellular component
Association: gene-cellular component associations from curated gene annotations
Measurement: association by literature curation

Genes (14):
- AP1G2 (adaptor related protein complex 1 subunit gamma 2)
- CLBA1 (clathrin binding box of aftiphilin containing 1)
- SYNRG (synergin gamma)
- AP1S1 (adaptor related protein complex 1 subunit sigma 1)
- AP1G1 (adaptor related protein complex 1 subunit gamma 1)
- SLC18A3 (solute carrier family 18 member A3)
- AP1S3 (adaptor related protein complex 1 subunit sigma 3)
- AP1M2 (adaptor related protein complex 1 subunit mu 2)
- AFTPH (aftiphilin)
- AP1M1 (adaptor related protein complex 1 subunit mu 1)
- AP2A1 (adaptor related protein complex 2 subunit alpha 1)
- AP1B1 (adaptor related protein complex 1 subunit beta 1)
- NCALD (neurocalcin delta)
- AP1S2 (adaptor related protein complex 1 subunit sigma 2)

Gene set: clathrin coat of trans-Golgi network vesicle
A clathrin coat found on a vesicle of the trans-Golgi network. (Gene Ontology, GO_0030130)
Link: http://amigo.geneontology.org/amigo/term/GO:0030130
